Organism: Homo sapiens
Source: Gene Ontology annotations
Aspect: biological process
Evidence codes: IBA biological aspect of ancestor; IDA direct assay

Genes annotated directly (2):
- HPRT1: involved in, IDA PMID:19527031
- ADA (adenosine deaminase): involved in, IBA

GO term: hypoxanthine salvage
Any process that generates hypoxanthine, 6-hydroxy purine, from derivatives of it without de novo synthesis.
Identifier: GO:0043103
Parent terms: is a purine nucleobase salvage; is a hypoxanthine biosynthetic process
